# PD226719

Organism: Homo sapiens
Source: Probes & Drugs

Targets (5):
- MAPT (microtubule associated protein tau): biochemical pActivity 5.18
- MEN1 (menin 1): biochemical pActivity 4.85
- POLB (DNA polymerase beta): biochemical pActivity 5.3
- ALDH1A1 (aldehyde dehydrogenase 1 family member A1): biochemical pActivity 4.95
- KMT2A (lysine methyltransferase 2A): biochemical pActivity 4.85
